Gene list: caspase binding
Species: Homo sapiens
Database: Harmonizome dataset GO Molecular Function Annotations 2025
Description: Interacting selectively and non-covalently with a caspase family protein. (Gene Ontology, GO_0089720)
Link: http://amigo.geneontology.org/amigo/term/GO:0089720
Set type: molecular function
Association: gene-molecular function associations from curated gene annotations
Measurement: association by literature curation

Genes (12):
BCL2L10, BFAR, CARD16, CARD18, CTSG, FADD, MAGEA3, NLRC4, NLRP7, NOL3, RIOK3, RIPK2
